Set: chronic myeloid leukemia cell line
Species: Homo sapiens
Database: Harmonizome dataset TISSUES Text-mining Tissue Protein Expression Evidence Scores
Set type: tissue
Association: protein-tissue associations from automated text-mining of biomedical literature
Measurement: association by text-mining

Genes (851):
HBG2, ABL1, EVPL, NFE2, TFRC, ANXA5, BCR, ABCB1, CASP3, IL2, CRKL, HBE1, TF, NCAM1, CD34, BAX, SPTB, BCL2L1, KLF1, B3GAT1, IFNA1, ITGB3, ITGA2B, NPRL3, PRF1,
TP53, GATA2, FCER2, WT1, JUN, HSPA4, FCER1A, CASP8, KLRK1, HMBS, CASP9, HBB, HBZ, KLRC1, AKT1, EPOR, RHCE, KLRD1, HDAC9, GYPA, PARP1, FN1, NUDT3, GATA1, GYPE,
LYN, IL3, HSP90AA1, BIRC5, GZMB, SRC, FTL, BCL2, JAK2, TNFSF9, FTH1, RHD, IMPDH1, HLA-E, ALAS2, EDRF1, MYB, HBQ1, CD4, GFI1B, ITGA4, CSF2, HSF2, FASLG, MYC,
TNFSF10, ITGAM, STAT3, CCNB1, CRLF3, CD69, ABCG2, CCND1, ZNF266, SPN, CDKN1A, CCDC12, ERMAP, CDK2, CD33, HSF1, TOP1, TAL1, TNF, HBD, FCGR1A, BCL2L11, XIAP, PDCD5, RHAG,
HRAS, ICAM1, NSUN5P2, EIF2AK1, FUT4, SPTA1, HLA-A, HLA-B, WT1-AS, ZSCAN1, POLD2, H3-7, NCR1, ITGA5, H3-3B, H3-3A, THPO, KLF3, HLA-C, ITGAL, LMO2, TMED5, IMPDH2, FECH, STAT5A,
NAT14, GRB2, ZNF16, MAP3K20, ULBP2, CD226, NEU3, BCAM, MIR210, UGCG, SATB1, PBXIP1, CD59, LYL1, LY6G6E, CD83, HEMGN, PTPN3, SEBOX, NLRP4, IER3IP1, GZMA, MZF1, MTURN, ITGA8,
CLCA4, EIF3A, KIR2DL2, TFCP2, VIRMA, EGR1, GSTP1, PCBP2, RUNX1, GSTA4, KIR3DL1, IL15, KLF11, EIF2S1, YY1, SKP2, MTOR, FOS, ABCC1, PDGFB, CLCA2, MICA, CRK, SPHK1, SLC29A1,
TOP3A, GNLY, GFI1, RPSA, NCR2, IFNG, CD55, TOP2B, CBFA2T3, CDK1, CTDSPL2, H4C4, H4C11, H4C12, H4C9, H4C14, H4C6, H4C15, H4C5, H4C8, H4C3, H4C2, H4C1, H4C16, H4C13,
KLRC2, HLA-G, DAB2, GSTA2, SREK1, GSTA1, CD86, CDKN2A, MAPK14, LY6G5C, SLC48A1, LAMP1, GSTA3, PHF23, PTPA, MAF, GET1, KEL, TGFB1, CILK1, CD58, PTPN11, ULBP1, DDX12P, MPL,
PTEN, TERT, CLCA1, CSF3R, AHSP, CHEK1, CD9, C18orf54, POU2F1, CD63, FCGR2A, DIABLO, HCK, FES, TOM1, PDCD4, EBAG9, C19orf48P, GP1BA, LY6G6C, NUCLEOLIN, KLF10, PCBP1, CD38, CD80,
PHF20L1, ITGB1, CD151, PRKDC, CAT, CDC25C, ABL2, MKRN2, FADD, CDKN1B, TPCN2, MIR21, ART4, ABCC3, TFR2, IL2RA, FLT3, DNMT3B, CTCF, SLC4A1, MAPK8, PML, MECOM, TESC, PTPN12,
IFNB1, CD40LG, HDAC6, CUEDC2, GSTA5, MACROD1, BCL11A, CCN3, P2RY2, DNAJC2, STAT1, EPO, ZNF367, STAT5B, STAC, SP1, VCAM1, MYADM, CD81, MADCAM1, HOXB6, MIR17, BANF1, H1-2, LTF,
AIFM1, ABCB7, HBS1L, HSPA8, APAF1, CASP2, TIMM9, ZNF263, FCER1G, CD7, PTPRD, IL4, ITGA2, SELPLG, H2AX, ATP2B4, SOD2, PFDN2, CIAPIN1, ABCB6, SPI1, CDK4, GPER1, CD40, MIR221,
SYK, CMTM8, CD47, CD19, ENPP3, EIF3G, MORC3, KRAS, HDAC1, SUPT16H, TIMM10, CERS1, SIGLEC6, KIR2DL1, HNRNPH3, B2M, PF4, GP9, MGAT3, TAL2, KLF13, NPM1, ACKR1, VPS13A, MYCBP,
OAT, ZFPM1, MIR222, CPOX, ALDH8A1, DCK, ALB, ATG9B, ALAS1, GPLD1, PTPN9, IFNA2, HBG1, MS4A3, ICAM3, EZH2, F2R, DHFR, FARSB, ALDH3B2, LGALS7, CCND3, ORAI1, SLC7A13, MAFB,
ANKHD1, NOTCH1, DAXX, PRMT5, MIR212, ETS1, LIG4, KLF8, PRDX4, APEH, VEGFA, GLB1, ZMAT3, CD36, CD5, GAPDH, HNRNPK, FARS2, SLC22A1, NQO2, SF3B1, PDE7B, PPIL2, TNFRSF10B, STX10,
CCL3, CD44, BEX2, MTMR12, RETREG1, CCND2, RAP1A, RBPJ, PPP2R5E, DNAH8, HOXA11, MVP, BEX1, IFNA21, ACTB, ELANE, DDX43, SERPINB10, EPB42, LTA, KITLG, CREB1, DNMT1, CCNE2, GNAZ,
NRAS, FUT1, REL, UROS, GADD45A, ACTG1, PMAIP1, ING4, ALCAM, IFNA17, TNS1, LGALS4, JAM2, CREBBP, BAG1, TP53I3, ETS2, MNX1, IKZF4, DPF3, ITGB2, AK6, SCARB2, PLK3, LAIR2,
GLIS2, HBA1, CSNK2A1, FLVCR1, TPCN1, GSTM3, DDX6, THBS1, RAC1, IL6, PSTPIP2, PTGS1, PRAME, RPS6KB1, VAV1, HOXD3, HBA2, PRMT1, SUZ12, GIPC3, TXN, MLXIP, CMA1, TLK1, TRPC1,
PPM1E, ATM, RPS19, GSN, ZHX2, ABCB8, CDK6, BECN1, RPL6, CIP2A, CALR, COPS5, DUSP7, TAF6, PPBP, CP, RAC2, HMOX1, SIN3B, BIRC2, PHLDA3, MMP9, PCNA, IL21, ODC1,
IGF2BP1, GYPC, DECR1, MARS1, IL1B, MIR10A, CR1, CD46, GTF2H1, CARD17P, SLC19A2, DNAJC28, MMP2, ZC3H13, FUT8, RPS6KA3, PPP2R5C, ZBTB16, RAC3, SELL, ABCC13, CTRL, UNK, CMTM5, NFE2L2,
DDX11L8, UPF1, TP53INP1, ULBP3, HSPBP1, KCNH2, RAB3B, CDC25A, PRSS3, USP18, LPO, CTSW, SCARB1, HMOX2, ABO, TSPAN1, CXCL8, CBL, BIRC8, ABCB10, GAB2, WIPF1, FYN, SCO2, FUT7,
MMP10, STIM1, SMARCAD1, TNK1, SETDB1, PI3, MPO, SEC31A, PAEP, MTX3, BIRC3, ELF1, IL33R, SORBS1, HOXA6, THAP11, MBTPS1, CA1, UCHL5, NMNAT3, STMN1, MX2, ILF3, TNFRSF1A, LRIG2,
MGMT, BACH2, LAMB2, IGLV7-43, CALM2, CALM3, BORA, CALM1, RRM2B, GPX1, DPF1, LAIR1, PRM3, CDC37, SRI, CD164, NUDT6, DYRK3, GBX1, KLF12, BCCIP, RPS13, AXL, AIRE, CR2,
KEAP1, ACVR1B, KLF4, ACHE, LYAR, HERPUD1, CD8B, PSME4, TYMS, ACYP1, IGF2, ERCC1, ST13, EGFR, SELP, PSMA3, CCR7, SERPINB1, RAB21, ROMO1, ITLN2, ACYP2, TSPO, HOXB2, RALA,
SCN2A, CDKN2B, ACBD3, GTF2I, ANXA1, SRM, PSMA5, HLA-DMB, MIR22, NMT2, MAP3K4, PTPN14, SRSF10, PPP1CC, HOXB4, CCAR1, RAB32, EIF2AK3, CD177, YBX1, XAF1, UBE2D1, ATF2, SDC2, NFKBIA,
ZC3H12D, ITGA3, STYK1, DNAJA1, MGAT4C, CHM, CD79A, BTK, HDC, PTPRG, CFI, LTC4S, KIF11, AICDA, EPX, NCF1C, PRDM2, ORM1, NCF1, CEBPE, CSF1R, MARK2, VDR, PRKD2, ITGA9,
ABCB11, SPTLC1, TPSAB1, ABCC4, ESPL1, PTGDS, RAP1B, RAB1A, RAB38, ADAM2, DDIT3, FOXP2, CD53, PDGFA, ADGRE2, CPA3, USH2A, BIRC7, NUDC, GAS2, PLCG2, MYL9, HPRT1, IL12RB1, MYL11,
GMPS, RAB8A, CSF2RA, PLAGL2, NISCH, HTRA2, SIGLEC14, THBD, CA4, IL18R1, CD72, MSH2, SCIN, IL18RAP, IL12B, LYZ, MLH1, ITGB7, BST1, RNASE2, PFKFB2, COL11A2P1, VAMP8, ANPEP, TK1,
CCL4, CCR3, DHRS2, HLA-DRB1, F13A1, RAP2B, SIRPA, TBXAS1, HOXD11, ITPR1, AURKA, MIR203A, CD82, BRD4, MAP2K4, P4HB, LDB3, PTTG1, CCL5, CIITA, EPB41, DHCR24, BAK1, KIF5B, ATP2A3,
SETD2, STAT4, CXCR1, MAZ, CD244, TET2, MTSS1, CLEC4M, TKT, INPP4A, GTF2B, LEPR, LRP8, AQP5, SLC6A4, OPRK1, C5AR1, SLC18A2, CASP10, COX5A, MYLK3, IFNAR1, PROC, IL33, SRGN,
HSP90AB1, CCL1, ENPP1, RFC2, SRRM1, PTGIR, PLK1, TFPI2, BCKDHB, A4GALT, P2RX1, SERPINA4, ISG20, FXN, PTPN1, EPCAM, TUBB1, RLBP1, TFPI, GRIN2D, MAPK9, MARK3, CYP21A2, NFAT5, TRPC4,
PFKFB3, SERPINE1, PTK2B, CCL4L2, IL5, TPT1, ATIC, CCL4L1, TLR6, PROCR, CCL2, IFNAR2, SNAP23, TFAP2A, MYLK, F5, PLEK, MYL12A, RAB27A, FKBP4, TCN2, CLEC16A, CRHR2, MSRB1, CCT6A,
LCP1, CD2, DCP2, TBX21, KPNB1, AK7, RPS15A, CPB2, SHC1, STXBP5, OSGEP, CD247, LAMA3, XRCC6, SUV39H2, DDX19B, ERO1A, CD22, HAVCR1, PTK7, FADS1, MS4A1, SOCS3, AHCY, MC1R,
NELFCD
